# Sessile Serrated Adenoma/Polyp

Organism: Homo sapiens
Source: Harmonizome dataset DisGeNET Gene-Disease Associations
Set type: disease
Association: gene-disease associations curated from genetic association studies
Measurement: genetic association by data aggregation from genome-wide association and other genetic association studies

Genes (45):
AIP, ANXA10, AR, BMP4, BRAF, CALR, CTNNB1, ELK3, EPHB1, EPHB2, GABPA, GATD3, GRK2, GSTP1, HBA1, HBA2, HBB, HES1, HP, KRAS, LOC102724023, MAPT, MARK1, MCM2, MGMT,
MLH1, MME, MUC2, MUC5AC, NFE2L2, NOS1, NOS2, PIK3CA, PTCH1, PTGS2, REEP1, RNF43, SLC6A2, SLIT2, SOD1, SOD2, SST, TP53, TRIM21, TTR

Link: https://www.disgenet.org/browser/0/1/0/C2732618
